Organism: Homo sapiens
Source: Harmonizome dataset COSMIC Cell Line Gene Mutation Profiles
Set type: cell line
Association: gene-cell line associations by mutation of gene in cell line
Measurement: gene mutation by data aggregation

Genes (603):
AASS, ABCA10, ABCA4, ABCB1, ABCC2, ABCC3, ABCC6, ABCC9, ABL2, ACAN, ACAP1, ACAP2, ACOT2, ACP6, ADA, ADAM32, ADCK1, ADCY6, ADD1, ADGRF1, ADGRF5, ADGRV1, ADO, AFF2, AHNAK,
AK9, AKR1C2, ALDH1L2, ALDH3B2, ALDH9A1, ALOX5AP, ALPK1, ALS2CL, AMY2B, ANK3, ANKAR, ANKFN1, ANKRD11, ANKRD26, ANKRD36C, ANO6, AP2A1, APOB, AQP7, ARFGEF3, ARHGAP40, ARHGEF10, ARHGEF11, ARHGEF19, ARHGEF33,
ARID1A, ARID2, ASCC3, ASH1L, ATAD3B, ATOSB, ATP10B, ATR, BAZ2A, BBS5, BCAS1, BCL11B, BIRC6, BNC1, BPTF, BRINP3, BRSK2, C1QTNF2, CA5A, CABIN1, CACNA1C, CAD, CAPRIN1, CARD11, CATSPER1,
CC2D2B, CCDC154, CCDC17, CCDC39, CCDC74A, CCDC92, CCSER1, CCT6B, CDC27, CDC42BPA, CDH15, CDH9, CDKAL1, CDKL3, CELSR1, CELSR3, CENPK, CEP170, CEP250, CEP350, CEP68, CES5A, CFAP46, CFDP1, CGB1,
CHD1, CHERP, CHRNE, CKMT1B, CLIC2, CNGA3, CNIH4, CNTNAP3, COG3, COL13A1, COL1A2, COL2A1, COL6A3, COL6A6, CPA4, CPAP, CPSF7, CPTP, CPXM1, CRACD, CRELD2, CSMD1, CTBP2, CTSC, CTTN,
CUL2, CUL9, CYP2A7, DAO, DAZAP2, DCAF1, DCBLD1, DCLK1, DCP1B, DDX5, DENND2C, DENND4B, DGKI, DGKQ, DHX34, DIDO1, DIP2C, DLL1, DNA2, DNAH10, DNAH9, DNAJC10, DNAJC16, DNAJC18, DOCK5,
DPPA4, DRG1, DSG2, DSP, DST, DTHD1, DUSP29, EBF3, ECSIT, EFCAB6, EFTUD2, EGF, EGFR, EIF2B3, EIF3D, ELANE, ELL2, ELOVL2, ELP5, EML6, ENTREP1, EP400, EPB41L4A, EPHA3, EPHB2,
EPHX1, EPN1, ERN1, EYA4, FAM149A, FAM50B, FAM53B, FARP1, FAT1, FBN3, FCGBP, FCHO1, FER, FEZ2, FGF6, FHOD3, FLG, FN1, FRG2C, FRMD6, FTHL17, FZD8, GALNT3, GALNT4, GCA,
GCC1, GIGYF2, GJB7, GLI3, GNAI3, GOLGA6L10, GOLGA8H, GPC4, GPLD1, GPR107, GPR149, GPR39, GRINA, GRK3, GRK7, GRM4, GRM5, GRN, GRTP1, H1-5, H2AC12, H2AZP2, HABP2, HAP1, HAPLN1,
HBQ1, HEG1, HELB, HIF1A, HLA-C, HNRNPR, HPS4, HPX, HS3ST1, HS6ST1, HSD17B8, HSPB8, HUNK, HUWE1, HYDIN, IARS2, IFNGR2, IFT122, IGFBP1, IGFBP6, IL6R, IMMT, INTS1, IPO11, IRF2BPL,
ITGA8, ITGAE, ITGAL, ITGAX, ITPRID1, ITPRIPL1, JMJD1C, KALRN, KCNJ2, KCTD9, KDM2A, KIAA1217, KIF1B, KIF26B, KIF3B, KIR2DL3, KMT2C, KRCC1, KRT32, KRT72, KRT82, KRTAP10-2, KRTAP10-9, KRTAP12-3, KRTAP3-1,
KRTAP4-6, KY, KYNU, LAIR1, LAMB2, LAMB4, LCMT2, LDB2, LIPE, LRP1, LRPPRC, LRRC3, LSS, LTV1, MAD1L1, MAOB, MAP3K8, MAPK9, MAST4, MBD1, MBD5, MBNL3, MED25, METTL18, MEX3D,
MFN1, MFSD8, MICU3, MPHOSPH10, MPV17, MRPL49, MRTFA, MS4A13, MS4A6A, MTCL2, MUC12, MUC16, MUC17, MUC2, MUC4, MUC5AC, MUC5B, MUC6, MYBBP1A, MYBPC1, MYH3, MYH4, MYO18B, MYO1A, MYO3B,
MYOF, MYOM2, NAALADL2, NBPF10, NCAN, NCKAP1L, NCKAP5, NCOR2, NDST4, NDUFB7, NEFM, NELL1, NFAT5, NFIA, NFKB2, NGFR, NID2, NLRC5, NLRP14, NMS, NOC2L, NOL6, NT5E, NUP205, OAZ1,
OBSCN, ODC1, OPRM1, OR10H1, OR1D5, OR1S1, OR4C46, OR5AN1, OR5D18, OR6C68, OR9K2, ORC5, OTOP3, OVCH1, OXTR, PARD3, PARM1, PCDH18, PCDHA3, PCDHAC2, PCDHB10, PCDHB2, PCDHG@, PCDHGA2, PCLO,
PCM1, PCNT, PCSK5, PCYT1B, PDCL2, PDZD2, PDZD8, PDZRN4, PELI2, PELP1, PFAS, PFKL, PGBD1, PGM2, PHACTR1, PHKG1, PHLDB1, PHLDB2, PHRF1, PHYHIPL, PIEZO2, PIK3C2B, PIK3IP1, PIK3R1, PITPNM3,
PKD1, PKDREJ, PKNOX2, PLA2G7, PLCB3, PLCL2, PLEKHG4B, PLXNA1, PLXNB2, PNLIPRP3, PNMA5, PNPLA3, PNPLA7, POLR2C, POMGNT1, POTEA, PPIG, PPP1R15A, PPP2R1A, PPP6R1, PPWD1, PRAMEF1, PRCP, PRDM2, PRDM4,
PRIM2, PRKAR1B, PRMT6, PROX1, PRPF8, PRR14, PRRT2, PSD2, PSG1, PSMB6, PTCD3, PTPN14, PTPRB, PTPRR, PYCR2, QSER1, RAPSN, RASSF4, RBM20, RBPMS, RBSN, REC8, RELN, REV3L, RGL4,
RHBDF2, RHOBTB1, RHOT2, RHPN2, RIMBP3, RIMS1, RNF139, RNF207, ROBO1, RPE65, RPS6KA1, RPS9, RRN3, RTL1, RUNX1, SACS, SART1, SCAF1, SCML4, SCN10A, SCYL1, SDK1, SEL1L3, SESN3, SETD1A,
SETD3, SFMBT1, SFMBT2, SHROOM3, SIGIRR, SLC11A1, SLC17A7, SLC19A2, SLC25A40, SLC25A41, SLC44A3, SLC4A8, SLC5A2, SLITRK3, SLX4, SMARCA2, SMC1A, SMURF2, SNTN, SNX13, SORBS2, SOX30, SP1, SPATA22, SPATA7,
SPEN, SPTA1, SPTBN1, SSC5D, SSNA1, SSTR5, STAB2, STAM2, STEAP3, STK32A, STXBP5L, STYK1, SYCP1, SYNDIG1L, SYNE2, SYT17, TACC3, TAF2, TANC1, TBC1D3, TBC1D9B, TBCD, TBX22, TBX5, TDRD12,
TDRD6, TEAD4, TESMIN, TFF3, TFPI2, TG, TGFBR3, THBS3, THPO, THSD1, THSD7B, TLR1, TMC5, TMEM217, TNF, TNFRSF8, TNNI3K, TOX4, TPH1, TPTE2, TRAPPC12, TRIM16, TRIM4, TRMT10C, TRRAP,
TTC17, TTC21B, TTC31, TTK, TTLL13, TTN, TXNRD3, UBE2J2, UBQLNL, ULK4, UNC13D, UNC79, UNC80, USH2A, USP6, VARS2, VN1R4, WASF3, WASH3P, WDR17, WNT10B, XPNPEP2, YWHAB, ZBTB24, ZBTB7B,
ZC3H3, ZDHHC9, ZFAT, ZFP1, ZFP57, ZFYVE26, ZMYM4, ZNF134, ZNF154, ZNF251, ZNF252P, ZNF254, ZNF334, ZNF397, ZNF436, ZNF44, ZNF606, ZNF638, ZNF66, ZNF669, ZNF700, ZNF709, ZNF765, ZNF778, ZNF81,
ZSCAN1, ZSWIM4, ZSWIM8

Gene list: OVTOKO
Human ovarian carcinoma cell line from clear cell adenocarcinoma. (BRENDA Tissue and Enzyme Source Ontology, BTO_0003499)
